inositol metabolic process
Arabidopsis thaliana, Gene Ontology annotations

The chemical reactions and pathways involving inositol, 1,2,3,4,5,6-cyclohexanehexol, a growth factor for animals and microorganisms.

Identifier: GO:0006020
Synonyms: inositol metabolism; vitamin Bh metabolic process; vitamin Bh metabolism
Parent terms: is a polyol metabolic process
Child terms with annotated genes: inositol biosynthetic process (6); inositol catabolic process (4)
Aspect: biological process
Evidence codes: IBA biological aspect of ancestor; IEA electronic annotation; IMP mutant phenotype; TAS traceable author statement

Genes annotated directly (6):
- AT3G01310 (Phosphoglycerate mutase-like family protein): involved in, IMP PMID:25231822; IMP PMID:25901085; IEA
- AT5G15070 (Phosphoglycerate mutase-like family protein): involved in, IMP PMID:25901085; IEA
- GLCAK (glucuronokinase G): acts upstream of or within, TAS PMID:19951951
- IMPL1 (myo-inositol monophosphatase like 1): involved in, IBA
- POP2 (Pyridoxal phosphate (PLP)-dependent transferases superfamily protein): acts upstream of or within, IMP PMID:23148892
- VTC4 (Inositol monophosphatase family protein): involved in, IBA

Further genes annotated to more specific terms (8):
IMPL2, MIOX1, MIOX2, MIOX4, MIOX5, MIPS1, MIPS2, MIPS3
